# Hypertensive disease

Organism: Homo sapiens
Source: Enrichr library DisGeNET
Set type: genes associated with a disease
Resource: https://www.disgenet.org

Genes (1309):
ABAT, ABCA1, ABCB1, ABCB6, ABCC1, ABCC2, ABCC4, ABCC6, ABCC9, ABCG5, ABCG8, ABO, ACADSB, ACAT1, ACE, ACE2, ACKR3, ACKR5, ACLS, ACO1, ACP3, ACSM3, ACTA2, ACTC1, ACTN4,
ACVRL1, ADA, ADA2, ADAM11, ADAM17, ADAMTS16, ADCY5, ADCYAP1, ADCYAP1R1, ADD1, ADD2, ADD3, ADGRE4P, ADH1B, ADIPOQ, ADM, ADORA1, ADORA2A, ADORA2B, ADRA1A, ADRA1B, ADRA1D, ADRA2A, ADRA2B, ADRA2C,
ADRB1, ADRB2, ADRB3, AGAP1, AGER, AGT, AGTR1, AGTR2, AGTRAP, AGXT, AGXT2, AHCY, AHR, AIP, AKR1B1, AKT1, AKT2, ALAD, ALB, ALDH2, ALDH7A1, ALMS1, ALOX12, ALOX15, ALOX15B,
ALOX5, ANGPT1, ANGPT2, ANPEP, ANXA1, ANXA5, AOC1, AOC2, AOC3, APBB1IP, APBB3, APC, APEX1, APLN, APLNR, APOA1, APOA4, APOA5, APOB, APOC1, APOC3, APOE, APOH, APOL1, APP,
APPBP2, APRT, AQP1, AQP2, AQP4, AR, ARG1, ARG2, ARHGAP1, ARHGAP42, ARHGAP6, ARHGDIA, ARHGEF25, ARHGEF28, ARID1B, ARID3A, ARL6, ARMC5, ARSB, ARTN, ASIC1, ASIC5, ASPG, ATF2, ATF3,
ATG7, ATM, ATOX1, ATP1A1, ATP1A2, ATP1B1, ATP2A2, ATP2A3, ATP2B1, ATP2B2, ATP2B3, ATP5F1B, ATP5PF, ATP6AP2, ATP6V0A1, ATP7A, AVP, AVPR1A, AVPR2, AZU1, B2M, B3GAT1, BAD, BAG6, BAX,
BBIP1, BBS1, BBS10, BBS12, BBS2, BBS4, BBS5, BBS7, BBS9, BCL2, BDKRB1, BDKRB2, BDNF, BECN1, BEST1, BGLAP, BGN, BHLHE41, BMAL1, BMP10, BMP2, BMP4, BMPR1A, BMPR2, BNIP1,
BORCS7, BORCS7-ASMT, BRCA1, BRS3, BSG, BSND, BTF3P11, BTN2A1, C1QTNF1, C3, CA13, CA14, CABIN1, CACNA1C, CACNA1D, CACNA1H, CACNA2D1, CACNB2, CAD, CALCA, CALCR, CALCRL, CALM1, CALM2, CALM3,
CALR, CAPN1, CAPN10, CAPN5, CAPZA1, CARD8, CASP3, CASQ2, CASR, CAST, CASZ1, CAT, CAV1, CBLN2, CBS, CCHCR1, CCL2, CCL21, CCL22, CCL28, CCN1, CCN2, CCN4, CCND1, CCNE1,
CCR2, CCR5, CCR7, CD2AP, CD300LG, CD36, CD59, CD82, CDH13, CDH17, CDH18, CDH23, CDKAL1, CDKN1A, CDKN2A, CDKN2B, CDO1, CDSN, CELA2A, CEP164, CEP290, CETP, CFAP418, CFH, CFHR1,
CFHR3, CHDH, CHEK2, CHGA, CHGB, CHI3L1, CHST3, CLC, CLCN3, CLCN6, CLCNKA, CLCNKB, CLDN16, CLIC4, CLOCK, CLU, CMA1, CMYA5, CNBP, CNR1, CNTN4, CNTNAP2, COL18A1, COL1A1, COL3A1,
COL4A1, COL4A3, COL4A4, COL4A5, COMMD5, COMT, COPD, CORIN, COX5B, COX8A, CPB2, CPOX, CPQ, CPS1, CRH, CRHR1, CRHR2, CRP, CRY1, CRY2, CRYZ, CSF2, CSK, CSMD1, CST3,
CTF1, CTSA, CTSC, CUL3, CX3CL1, CX3CR1, CXCL11, CXCL13, CXCL2, CXCL5, CXCL8, CXCL9, CXCR1, CXCR2, CXCR3, CXCR4, CXCR6, CYBA, CYBB, CYP11A1, CYP11B1, CYP11B2, CYP17A1, CYP19A1, CYP1A1,
CYP1A2, CYP1B1, CYP21A2, CYP27B1, CYP2A6, CYP2B6, CYP2C18, CYP2C19, CYP2C8, CYP2C9, CYP2D6, CYP2J2, CYP3A4, CYP3A5, CYP4A11, CYP4A22, CYP4F12, CYP4F2, CYP4F3, CYP7A1, DAG1, DAPK3, DBH, DBP, DCN,
DDAH1, DDAH2, DDR1, DECR1, DHS, DIO2, DLD, DLEU7, DMD, DNAAF1, DNAH8, DNM1L, DNM2, DNM3, DPP4, DRAM1, DRD1, DRD2, DRD3, DROSHA, DUOX1, DUOX2, DUSP1, DUSP2, DUSP5,
DYM, DYNLL1, DYRK1B, EBP, ECE1, EDN1, EDN2, EDN3, EDNRA, EDNRB, EGF, EGFR, EGLN1, EGR1, EIF2AK4, EIF4G2, ELK3, ELN, ELP1, EMILIN1, EMILIN2, ENG, ENO1, ENPEP, ENPP1,
ENTPD2, EP300, EPAS1, EPHA3, EPHB1, EPHX2, EPO, EPOR, ERAP1, ERCC4, ERCC6, ERCC8, ESR1, ESR2, ESRRG, ETV3, ETV5, EXOSC10, F11, F11R, F12, F2, F2R, F2RL1, F3,
F5, F7, FABP2, FABP3, FADD, FADS1, FAH, FAIM2, FBLN2, FBN1, FES, FGA, FGB, FGF1, FGF2, FGF5, FGFBP1, FGFR2, FGFR4, FHL1, FLNA, FLT1, FMO3, FMR1, FN1,
FNDC1, FOS, FOSB, FOXE3, FOXF1, FOXO1, FPR1, FRMD3, FSHR, FTO, FXN, FXYD2, G6PC1, G6PD, GABBR1, GAL, GALNT2, GATA4, GATA5, GCG, GCGR, GCH1, GCK, GCLC, GCM1,
GGT1, GGT2P, GGTLC1, GGTLC3, GGTLC4P, GGTLC5P, GH1, GHR, GHRH, GHRL, GJA1, GJA4, GJA5, GJC1, GLA, GLP1R, GNA12, GNA14, GNAI2, GNAS, GNB3, GNPDA2, GNRH1, GOSR2, GOT2,
GP1BA, GPER1, GPI, GPR101, GPR20, GPR39, GPR42, GPT, GPX1, GREB1, GRK2, GRK4, GRK5, GSK3B, GSTA1, GSTA5, GSTCD, GSTK1, GSTM1, GSTM2, GSTM3, GSTM5, GSTP1, GSTT1, GSTT2,
GUCA2B, GUCY1A1, GYPA, GYPB, GYPE, GYS1, H19, H2AX, HAP1, HAVCR1, HBG2, HBHR, HDAC6, HDAC8, HDAC9, HDHD2, HDLBP, HEBP1, HECTD4, HESX1, HEXIM1, HEY1, HFE, HGF, HGS,
HIF1A, HLA-B, HLA-DRB1, HMBS, HMGB1, HMGCS2, HMOX1, HNF1A, HNF4A, HNRNPD, HOPX, HOXA3, HP, HPCAL1, HPGDS, HPT, HRH3, HSD11B1, HSD11B2, HSD17B4, HSD3B1, HSD3B2, HSPA4, HSPD1, HSPG2,
HTR1B, HTR2A, HTR2B, IAPP, ICAM1, ID1, ID2, IDE, IDUA, IER3, IFIH1, IFNA2, IFNG, IFT172, IFT27, IFT54, IGF1, IGF1R, IGF2, IGF2BP2, IGFBP2, IGFBP3, IGHD1-14, IKBKB, IL10,
IL12B, IL13, IL15, IL16, IL17A, IL17RA, IL18, IL1A, IL1B, IL1RN, IL23R, IL4R, IL6, INHA, INPPL1, INS, INSR, INSRR, INVS, IQCB1, IRAK1, IRF1, IRS1, IRS2, ISYNA1,
ITGA2, ITGA2B, ITGA8, ITGAM, ITGAV, ITGB2, ITM2B, JAK2, JPH3, JUN, JUNB, JUND, KCNA3, KCNA5, KCNAB1, KCNJ1, KCNJ11, KCNJ5, KCNJ8, KCNK3, KCNMA1, KCNMB1, KCNN3, KCNQ1, KCTD1,
KDM1A, KDR, KL, KLF4, KLF5, KLF6, KLHL29, KLHL3, KLK1, KLK4, KLKB1, KNG1, KNSTRN, KYNU, L3MBTL4, LAD1, LAMC2, LCE1C, LCN2, LCT, LDLR, LDLRAP1, LDOC1, LEP, LEPR,
LGALS1, LGALS3, LHB, LIPC, LIPG, LITAF, LMNA, LOC102724197, LOX, LPA, LPAR1, LPAR2, LPIN1, LPL, LRP1, LRP2, LRP5, LRRC7, LTF, LYN, LYPLAL1, LYZ, LZTFL1, MACROD2, MAFB,
MAGEE1, MAP1LC3A, MAPK8, MAS1, MAT1A, MAT2B, MBD2, MBL2, MC2R, MC3R, MC4R, MCM3AP, MDH1, MED23, MEF2A, MEX3C, MFAP5, MFN2, MIF, MIR130A, MIR132, MIR143, MIR146A, MIR17, MIR17HG,
MIR195, MIR202, MIR204, MIR206, MIR21, MIR210, MIR212, MIR214, MIR22, MIR23A, MIR29B1, MIR29B2, MIR424, MIR425, MIR499A, MIR503, MIR509-1, MIR518B, MIR518C, MIR525, MIR608, MIR96, MKKS, MKS1, MLC1,
MLYCD, MMD, MME, MMP1, MMP10, MMP12, MMP2, MMP3, MMP7, MMP9, MOK, MOV10, MPV17, MSH4, MSR1, MSX2, MT-CO1, MT-CO2, MT-CO3, MT-CYB, MT-ND1, MT-ND2, MT-ND5, MT-ND6, MT-TC,
MT-TE, MT-TF, MT-TI, MT-TK, MT-TL1, MT-TQ, MT-TS1, MT-TS2, MT-TV, MT-TW, MTHFR, MTMR9, MTOR, MTPN, MTR, MUC1, MYD88, MYH11, MYH7, MYH9, MYL3, MYLK, MYO6, MYOCD, MYOD1,
NAT2, NCF1, NCF2, NDFIP2, NEDD4L, NEFH, NF1, NFAT5, NFATC3, NFE2L2, NFKB1, NFKBIA, NGF, NGFR, NHERF1, NHERF2, NISCH, NKX2-5, NLRP3, NLRP6, NME1, NOG, NOS1, NOS2, NOS3,
NOTCH1, NOTCH2, NOTCH3, NOX1, NOX3, NOX4, NOX5, NPAS2, NPBWR1, NPC1, NPHP1, NPHP3, NPHP4, NPHS1, NPPA, NPPB, NPPC, NPR1, NPR3, NPS, NPTN, NPW, NPY, NPY1R, NPY2R,
NQO1, NR0B1, NR1H3, NR1I2, NR2F2, NR3C1, NR3C2, NR4A3, NREP, NSMCE2, NT5C2, NT5E, NUDT1, OFD1, OGA, OGG1, OGN, OLR1, OPA1, OPRD1, OR10A4, ORAI1, OSR1, OTC, OXSR1,
OXT, OXTR, P2RX4, P2RX6, P2RX7, P2RY2, P2RY6, PAEP, PARP1, PAX2, PAX5, PCSK1, PCSK6, PCSK9, PDC, PDE11A, PDE3A, PDE3B, PDE4D, PDE5A, PDE8B, PDGFB, PDGFRA, PDGFRB, PGF,
PGPEP1, PGR-AS1, PHA2A, PHACTR1, PHEX, PHOX2A, PIK3CA, PIK3CB, PIK3CD, PIK3CG, PIK3R1, PITX2, PKD1, PKD2, PKHD1, PKM, PLA2G1B, PLA2G7, PLAT, PLCD1, PLCE1, PLEKHA7, PLEKHG1, PLEKHH2, PLG,
PLIN1, PLN, PLOD1, PNMT, PNPO, POMC, PON1, PON2, POSTN, POU5F1, PPARA, PPARG, PPARGC1A, PPARGC1B, PPBP, PPIA, PPIG, PPP1R3A, PPP1R9B, PPP3R1, PRCP, PRH1, PRH2, PRKACA, PRKAR1A,
PRKCA, PRKCB, PRKCD, PRKCE, PRKCH, PRKD1, PRKG1, PROC, PRSS8, PSEN2, PSG5, PSMD9, PSMG1, PSTK, PTEN, PTGER1, PTGES, PTGES2, PTGIS, PTGS1, PTGS2, PTH, PTK2, PTK2B, PTPN1,
PTPRD, PTPRJ, PTPRO, PTPRU, PTX3, PXN, PYY, QDPR, RABGAP1L, RABGEF1, RAC1, RAC2, RAD51, RAG1, RALBP1, RAMP1, RAMP2, RAP1A, RAP1B, RAPGEF5, RARRES2, RASA1, RB1, RBFOX2, REG1A,
REG3G, RELA, REN, RENBP, RET, RETN, RETNLB, RFFL, RGS2, RGS20, RGS5, RHOA, RHOD, RIEG2, RLN1, RMRP, RN7SL263P, RNLS, RNPEP, RNU1-4, ROBO4, ROCK1, ROCK2, ROPN1, ROS1,
RPS6KB1, RPTOR, RXFP4, RYR1, RYR2, RYR3, S100A1, S100A12, S100A4, S100A6, SAI1, SARDH, SCARB2, SCG2, SCGB1A1, SCN10A, SCNN1A, SCNN1B, SCNN1G, SCPEP1, SDCCAG8, SDHB, SDHC, SDK1, SDS,
SELE, SELENBP1, SELL, SELP, SELPLG, SEMA6A, SEPHS1, SERPINA1, SERPINA3, SERPINA5, SERPINA6, SERPINE1, SERPINE2, SESN2, SETD2, SFMBT1, SFTPC, SGCZ, SGK1, SH2B3, SHBG, SHMT1, SIK1, SIK1B, SIRT3,
SLBP, SLC12A1, SLC12A2, SLC12A3, SLC12A6, SLC12A9, SLC17A5, SLC22A12, SLC22A2, SLC22A3, SLC22A4, SLC22A5, SLC22A6, SLC22A8, SLC25A3, SLC26A4, SLC26A6, SLC26A9, SLC2A1, SLC2A10, SLC2A12, SLC2A2, SLC2A3, SLC2A4, SLC2A5,
SLC2A6, SLC2A9, SLC31A1, SLC33A1, SLC35F3, SLC36A1, SLC37A4, SLC39A12, SLC39A8, SLC3A1, SLC3A2, SLC4A1, SLC4A4, SLC4A5, SLC4A7, SLC52A1, SLC5A2, SLC5A4, SLC6A18, SLC6A19, SLC6A2, SLC6A3, SLC6A4, SLC7A1, SLC8A1,
SLC9A1, SLC9A3, SLC9B2, SLC9C1, SLCO4C1, SLCO6A1, SLPI, SMAD3, SMAD4, SMAD6, SMAD9, SMARCA4, SMARCAL1, SMN1, SMN2, SNAI1, SNX1, SOD1, SOD2, SOD3, SORBS1, SORL1, SOS1, SP1, SPARC,
SPHK1, SPP1, SQSTM1, SRA1, SRC, SREBF1, SRF, SRM, SRR, SRY, SST, SSTR4, ST2, ST3GAL4, STAM2, STAT3, STAT5A, STIM1, STK11, STK24, STK3, STK39, STOX1, STS, SUCNR1,
SUGCT, SV2C, TAC3, TACR1, TACR3, TAGLN, TAP1, TARID, TBP, TBX3, TBX5, TBXAS1, TCF7L2, TCOF1, TEK, TERF2IP, TERT, TESC, TET2, TFAM, TGFA, TGFB1, TGFB2, TGFB3, TGFBR1,
TGFBR2, TGFBR3, TGM2, TH, THBD, THBS1, THBS4, THPO, THRA, TIMP1, TIPARP, TJP2, TLR2, TLR3, TLR4, TLR6, TLR8, TLX2, TM7SF2, TMEM237, TMEM38A, TNC, TNF, TNFRSF11A, TNFRSF11B,
TNFRSF1A, TNFRSF1B, TNFSF11, TNFSF14, TNXB, TP53, TPM1, TPT1, TREML2, TRH, TRHR, TRIM32, TRPC3, TRPC5, TRPC6, TRPM6, TRPM7, TRPV5, TRV-AAC1-4, TSC1, TSHR, TSLP, TTC8, TTR, TUBB1,
TWIST1, TXN, TXN2, TXNIP, TXNRD3, UBE2K, UBE2S, UCN, UCP1, UCP2, UCP3, ULK3, ULK4, UMOD, USP2, USP8, UTS2, UTS2R, VAV2, VAV3, VCAM1, VCL, VDAC2, VDR, VEGFA,
VHL, VIP, VNN1, VPS51, VTN, VWF, WASF1, WASF3, WASHC5, WDPCP, WDR19, WNK1, WNK3, WNK4, WT1, WWC1, XDH, XPO5, XRCC1, XRCC4, XRCC6, XYLT1, YAP1, YWHAQ, YWHAZ,
YY1, YY1AP1, ZDHHC2, ZFAT, ZMPSTE24, ZNF260, ZNF536, ZNF652, ZNF831
